Relations of Homo sapiens VASH2 in curated interaction databases, through Pathway Commons

VASH2 interacts with APP (BioGRID) [PMID 21832049]; FTL (BioGRID) [PMID 33961781]; LRRK2 (IntAct/BioGRID) [PMID 24510904]; MAP2K2 (IntAct/BioGRID) [PMID 32707033]; NEIL1 (BioGRID) [PMID 33961781]; NME2P1 (IntAct/BioGRID) [PMID 28514442]; PIPSL (BioGRID) [PMID 33961781]; RHEB (BioGRID) [PMID 33961781]; YWHAB (IntAct/BioGRID) [PMID 28514442, 33961781]; YWHAG (IntAct/BioGRID) [PMID 28514442, 33961781]; YWHAH (IntAct/BioGRID) [PMID 28514442, 33961781]; YWHAQ (IntAct/BioGRID) [PMID 28514442, 33961781].